MP_ABSENT_SUPERIOR_SEMICIRCULAR_CANAL
Mus musculus, MSigDB 2026.2.Mm, Mammalian Phenotype Ontology

absence of the upper, superior segment of the long bony tube of the labyrinth that is involved in the sense of balance

Exact source: MP:0003165

Members (5):
Fgf3, Dlx5, Fgf10, Hoxa1, Gbx2
